chr1 169399051 169399275
Gallus gallus, miEAA, miRBase Cluster precursor

microRNAs (2):
gga-mir-15a, gga-mir-16-1
